Organism: Homo sapiens
Source: DSigDB
Evidence: PubChem bioassay activity

Targets (3):
- SMAD3 (SMAD family member 3): Potency 10.0 uM
- STK33 (serine/threonine kinase 33)
- TDP1 (tyrosyl-DNA phosphodiesterase 1): Potency 7.3078 uM; Potency 8.1995 uM; Potency 8.9125 uM; Potency 12.5893 uM

Compound: mefloquine
